# import into nucleus (GO:0051170)

Organism: Mus musculus
Source: miEAA, GO Annotations indirect mature

microRNAs (42):
mmu-miR-10a-5p mmu-miR-10b-5p mmu-miR-1195 mmu-miR-1199-5p mmu-miR-129-5p mmu-miR-139-5p mmu-miR-181a-5p mmu-miR-186-5p mmu-miR-1941-5p mmu-miR-1946a mmu-miR-290a-5p mmu-miR-291a-5p mmu-miR-291b-5p mmu-miR-292a-5p mmu-miR-298-5p mmu-miR-3082-5p mmu-miR-3086-5p mmu-miR-3089-5p mmu-miR-30b-5p mmu-miR-3102-5p mmu-miR-323-5p mmu-miR-339-5p mmu-miR-340-5p mmu-miR-3473d mmu-miR-362-5p
mmu-miR-384-3p mmu-miR-425-5p mmu-miR-450b-5p mmu-miR-466q mmu-miR-5126 mmu-miR-539-5p mmu-miR-541-5p mmu-miR-674-5p mmu-miR-706 mmu-miR-709 mmu-miR-743a-3p mmu-miR-743b-3p mmu-miR-759 mmu-miR-804 mmu-miR-876-5p mmu-miR-883b-5p mmu-miR-9-5p
